normal protein localization to mitotic spindle pole body during interphase
Schizosaccharomyces pombe, PomBase single-locus phenotype annotations

A cell phenotype observed in the vegetative growth phase of the life cycle in which the localization of a protein to the mitotic spindle pole body is normal (i.e. indistinguishable from wild type) during interphase of the cell cycle.

Identifier: FYPO:0003308
Synonyms: normal protein localisation to mitotic spindle pole body during interphase; normal protein localization to mitotic SPB during interphase; normal protein localization to mitotic spindle pole body during mitotic interphase; normal protein localization to spindle pole body during interphase during vegetative growth
Parent terms: is a normal protein localization during vegetative growth; is a normal protein localization to mitotic spindle pole body
Child terms with annotated genes: normal protein localization to mitotic spindle pole body during G2 (1)

Genes whose perturbation gives this phenotype (3):
- bgs1 (primary septum and spore wall linear 1,3-beta-glucan synthase catalytic subunit Bgs1): bgs1-191 (amino_acid_mutation, Not assayed or wild type, microscopy) PMID:10545452
- sal3 (karyopherin/importin beta family nuclear import signal receptor Sal3): sal3delta (deletion, microscopy) PMID:23297348
- clp1 (Cdc14 family protein phosphatase Clp1): clp1-NLSmut (amino_acid_mutation, Not assayed or wild type, microscopy) PMID:23297348

Further genes annotated to more specific terms (1):
- dnt1 (nucleolar protein Dnt1)
